PMC7925689-41467 2021 21687 MOESM5 ESM.xlsx-Novel Hypox UP Genes-Late resp-Unnamed 1
Homo sapiens, Enrichr library Rummagene signatures

Study: PMC7925689
Set type: gene sets mined from supplementary tables of open-access papers
Resource: https://rummagene.com/

Labelled up (978):
A1BG, AADAC, AASDH, ABCA2, ABCA3, ABCA5, ABCC3, ABCG1, ABHD4, ABL2, ABTB1, ABTB3, ACAA2, ACADVL, ACBD3, ACBD4, ACHE, ACRBP, ACTA1, ACVR1C, ACVR2B, ADAMTSL4, ADCY6, ADGRB1, ADGRF1,
ADGRG6, ADM2, ADPRM, AFF4, AFMID, AGAP1, AGER, AGRN, AHDC1, AJUBA, AKAP10, AKAP8L, AKR1C1, AKR1C2, AKR1C3, AKR1C4, ALCAM, ALS2CL, AMN, AMOT, AMOTL2, AMT, ANKRD24, ANO8, ANO9,
ANTXR2, AOC2, AP1G2, AP1S3, APBB2, APBB3, APOBEC3B, APOBEC3D, APOBEC3F, APOBEC3G, APOBEC3H, ARB2A, AREG, ARFGAP3, ARHGAP24, ARHGAP29, ARHGAP31, ARHGAP33, ARHGAP42, ARHGAP5, ARHGEF17, ARHGEF3, ARL5B, ARSJ, ASH1L,
ASIC3, ASIC4, ATAT1, ATF7, ATG2A, ATOSA, ATP11A, ATP11B, ATP2B4, ATP6V0A1, ATP6V1C2, ATP8B3, ATXN7, ATXN7L1, ATXN7L3B, AURKC, BAIAP2L1, BAIAP2L2, BANP, BAZ2A, BAZ2B, BBC3, BBS10, BCAM, BCAR3,
BCL3, BCO2, BEGAIN, BICRAL, BIRC2, BLTP1, BMERB1, BMP1, BMPR2, BNIPL, BRAF, BRWD1, BSPRY, BTAF1, BTBD2, BTBD8, BTG2, C1QTNF12, C1QTNF6, C5AR1, CA8, CACNA1A, CACNA1G, CACNA1H, CACNA1I,
CAMK2D, CAMK2N1, CAPRIN2, CASP9, CASTOR1, CASZ1, CBFA2T2, CBLB, CBX5, CC2D1A, CCDC112, CCDC120, CCDC146, CCDC159, CCDC183, CCDC191, CCDC62, CCR10, CCSAP, CCSER1, CDC42BPG, CDK5RAP3, CDK6, CDKL5, CDKN2A,
CDKN2B, CDKN2D, CEL, CELF1, CEP89, CFAP65, CGN, CHD3, CIB1, CILK1, CLASP1, CLCF1, CLCN6, CLDN4, CLDN7, CLDN9, CLEC4A, CLIP4, CLK2, CMBL, CMIP, CNN3, CNOT6L, CNTNAP3, CNTNAP3B,
CNTNAP3C, COL11A2, COL27A1, CORIN, CORO2A, COX6B2, CPA4, CPEB3, CPED1, CPS1, CRELD1, CRIP2, CRY2, CRYBB3, CST6, CTIF, CTSB, CTSK, CUL7, CXXC5, CYP11A1, CYP2D6, CYP2D7, CYP2R1, CYTH4,
DAB2, DACT1, DCLK1, DCP1A, DCST2, DDIT4L, DENND1A, DENND3, DENND6B, DGKA, DHDH, DICER1, DKKL1, DLEC1, DLG4, DLX4, DMPK, DMTF1, DMXL1, DMXL2, DNAAF9, DNAH5, DNAH6, DNASE1L1, DNASE2B,
DNER, DNMBP, DOCK3, DOCK6, DOK7, DRD1, DSG2, DUSP16, DUSP5, DYM, DZIP3, EBF4, EDA, EDEM1, EFHC1, EFNA5, EGR2, EIF2AK3, EIF4E3, ELAPOR2, ELK3, ELMO3, ELMOD1, EML2, EML6,
EMP1, ENPP5, ENTPD2, ENTPD8, EOLA1, EOLA2, EPG5, EPN2, EPS8L1, ERBIN, EREG, ERICH2, ERMP1, ERN1, ESCO1, ESPN, ESRP1, EZH1, F10, F2R, FAM168A, FAM193B, FAM220A, FAM220BP, FAM234B,
FAM3C, FAM89B, FAM8A1, FAT4, FBLIM1, FBN1, FBXO44, FCHO1, FCHSD1, FGF17, FHIP1B, FHL2, FKBP10, FKBP11, FKBP14, FKBP8, FNDC11, FNDC3A, FOXH1, FOXK1, FOXO4, FRAS1, FRK, FRMD3, FRMD4A,
FRRS1, FRZB, FUCA1, FXYD5, FZD3, GAB1, GABRE, GAL3ST4, GALNT3, GALNT5, GALNT9, GAN, GANAB, GAS7, GBP1, GBP2, GBP3, GCAT, GCC2, GDA, GDI1, GDPD5, GGT1, GGT2P, GGT3P,
GGTLC1, GGTLC2, GGTLC3, GID4, GJB4, GJB5, GKAP1, GLDN, GLIS3, GNRH1, GOLGA2, GOLPH3L, GOLT1A, GPATCH2L, GPM6A, GRAMD1B, GRB7, GRID1, GRIN2D, GUCY2D, GXYLT2, H1-0, H6PD, HAPSTR1, HAS3,
HCN2, HDAC10, HDAC5, HDAC6, HEATR5B, HECA, HECTD4, HELZ2, HERC4, HERPUD1, HEXD, HINFP, HKDC1, HMBOX1, HOXB3, HOXB6, HOXD8, HPCA, HPCAL1, HSH2D, HSPG2, IFFO2, IFT140, IGIP, IGSF1,
IL10RB, IL11, IL17RC, IL17RD, IL18BP, IL1RAPL1, IL6R, ILDR1, ING4, INPP5F, INTS3, INTU, IQGAP3, IRF2, IRF6, IRF7, IRF9, ITCH, ITGA2, ITGA6, ITGB8, ITPKC, JAG1, JAK3, JARID2,
JAZF1, JCAD, JMJD1C, JUP, KAT6B, KATNAL1, KCND1, KCNK1, KCNK6, KCNN3, KCP, KDM5A, KDM5C, KDM6A, KDM7A, KHNYN, KIAA0040, KIAA1328, KIF12, KIF17, KIF1B, KIF26B, KIRREL1, KIZ, KLC4,
KLF12, KLF3, KLHDC10, KLHL15, KLHL28, KLHL32, KLK14, KMT2A, KMT2C, KRT13, KRT32, KRT80, KSR2, LAMA3, LAMA5, LAMB2, LASP1, LAT2, LATS2, LCAT, LCOR, LDAF1, LENG8, LIF, LIFR,
LIMA1, LIMD1, LIMS2, LIPH, LMBR1L, LMO2, LMTK3, LNX1, LOXL4, LPCAT4, LPIN1, LPP, LRMDA, LRP10, LRRC56, LRRC75B, LRSAM1, LTBP4, LTK, LTN1, LVRN, LYSMD3, LYST, MACC1, MACF1,
MAGI1, MAMDC2, MAMDC4, MAML2, MAML3, MAN1B1, MAP2, MAP2K5, MAPK15, MAPRE3, MARF1, MARVELD1, MAST3, MBD5, MBP, MCC, MCTP2, MDGA1, MED13L, MED15, MERTK, METTL25B, METTL26, MFGE8, MGA,
MGAM, MICAL2, MID2, MIDN, MIGA1, MINK1, MISP, MLPH, MMP28, MMRN2, MMS19, MOB1B, MORC2, MORC3, MOSMO, MPRIP, MR1, MRC2, MSL1, MSL2, MSLN, MSS51, MTFR1L, MUC3A, MUC3B,
MXD4, MYO9A, MYOM3, MYSM1, MZF1, NABP1, NAPB, NAPSA, NBEA, NBEAL1, NCOA3, NDE1, NEIL1, NF1, NFAT5, NFATC2, NFIB, NFKBIL1, NICN1, NKPD1, NLGN2, NLGN3, NLRP1, NOB1, NOCT,
NOL4L, NOS1AP, NOXA1, NPHS1, NPR2, NR2F1, NR6A1, NRBP2, NRP1, NTN5, NUDT22, OGT, OLFM2, OPHN1, OSBPL7, OSGIN1, OTUB2, OTUD3, PABPC1, PABPC3, PALS1, PAN2, PARD3, PARD6B, PATJ,
PC, PCBP3, PCED1A, PCSK5, PDCD6IP, PDE11A, PDE7B, PDE9A, PDK4, PDLIM1, PEAK1, PEX6, PGGHG, PHC1, PHC3, PHF1, PHF20, PHPT1, PHYKPL, PIGV, PIK3CD, PITPNC1, PITPNM2, PLA2G6, PLCB1,
PLCB4, PLCXD2, PLEKHG5, PLEKHH1, PLEKHH2, PLIN3, PLIN4, PLIN5, PLK3, PLSCR1, PLSCR4, PLXDC1, PNISR, PNPLA7, POFUT2, POLD4, PORCN, POU2F1, POU6F1, PPFIBP1, PPIL3, PPM1K, PPP1R12B, PRAG1, PRAM1,
PRDM10, PRICKLE1, PRICKLE3, PRICKLE4, PRKAB2, PRKAG2, PRKCE, PRKCH, PRKD3, PRKG2, PROM1, PROSER2, PRPH, PRRG1, PRRT1, PRRT2, PRSS16, PRSS22, PRSS8, PSAP, PSD2, PTCHD4, PTGER1, PTK2B, PTK6,
PTPRE, PXDC1, PYROXD2, R3HDM2, RAB11FIP4, RAB3D, RAB5B, RAB6A, RAB6C, RAB6D, RALGAPA1, RALGAPA2, RALGPS2, RAPGEF3, RBFOX2, RBM15, RBM33, RBM44, RBM46, RBMS2, RBPMS, RC3H1, REL, RELA, REPS2,
REST, RFNG, RFX1, RGCC, RGL2, RGL3, RGS10, RGS17, RGS6, RGS9, RHBDD1, RHBDF1, RHBDL1, RIN1, RINL, RLIM, RNASE1, RNASEL, RNF112, RNF215, RNF44, RO60, RPL28, RPS2, RREB1,
RSF1, RSKR, RTN2, S1PR2, SALL4, SATB1, SBNO1, SCAI, SCARF2, SCNN1A, SDHAF4, SDR16C5, SEC16B, SEC24B, SEC24C, SEC24D, SEC31B, SEL1L, SEMA3B, SEMA4A, SEMA7A, SENP7, SERPINA1, SERPINB1, SERPINB9,
SERTAD3, SESN3, SETD5, SEZ6L2, SGK2, SGSM1, SGTB, SH3BP4, SH3KBP1, SHANK1, SIDT2, SIPA1L3, SIRT2, SIX5, SKIC3, SLC10A7, SLC12A4, SLC15A1, SLC17A7, SLC1A3, SLC20A1, SLC22A17, SLC23A3, SLC25A23, SLC25A41,
SLC25A42, SLC2A13, SLC33A1, SLC35A1, SLC35A3, SLC38A3, SLC39A10, SLC41A1, SLC45A3, SLC4A5, SLC67A1, SLC75A1, SLC9A5, SLC9A7, SLFN5, SLFNL1, SMIM14, SMYD3, SNTB2, SNX14, SNX16, SNX30, SOCS3, SOCS5, SOCS7,
SOWAHB, SOX13, SP100, SP140, SP140L, SPACDR, SPAG9, SPATS2, SPEF2, SPINT1, SPOCD1, SPOPL, SPSB3, SPTSSB, SREBF2, SRPX2, SSC5D, SSH1, ST3GAL1, STAT5B, STK35, STOX2, STX1A, STXBP1, SULT4A1,
SUPT3H, SYBU, SYNE1, SYNE3, SYNGAP1, SYNJ2, SYT1, SYTL1, SYVN1, TAF7, TBC1D10A, TBC1D12, TBC1D17, TBC1D25, TBC1D32, TBKBP1, TBL1XR1, TBX19, TBX6, TCEA2, TEF, TENT4A, TENT5B, TEP1, TESMIN,
TFAP2A, TFE3, TGFBR2, TGFBR3, TGFBR3L, THBS1, THBS3, THRB, THSD4, TIAM2, TJP2, TJP3, TLE2, TLE3, TLR6, TLR9, TMC4, TMC6, TMC8, TMEM125, TMEM132B, TMEM178A, TMEM184A, TMEM263, TMEM266,
TMEM39A, TMEM40, TMEM59, TMEM61, TMEM63C, TMEM8B, TMEM91, TMUB2, TNFRSF11A, TNFRSF25, TNKS, TNRC6B, TOB1, TOM1L2, TP53INP1, TP53INP2, TRADD, TRAF3IP2, TRAK1, TRIM2, TRIM52, TRIML2, TRIP10, TRIQK, TRPM4,
TRPT1, TSC1, TSPAN7, TTC17, TTC9, TTC9C, TTLL13, TUBG2, TUG1, TUT7, TZMP1, UBN2, UBR5, UBXN6, UBXN7, UNC13D, UPB1, USP35, USP37, USP49, UTRN, VAMP5, VAV1, VCL, VCPIP1,
VEZF1, VGF, VPS13C, VSIR, VWDE, WBP2, WDFY1, WDR27, WDR59, WDTC1, WFDC10A, WFDC10B, WHRN, WIPF2, WIPF3, WNK4, WNT16, WNT6, WNT7A, WNT7B, WWC1, WWC2, XRN1, YJEFN3, YOD1,
YPEL3, YPEL4, ZBTB10, ZBTB18, ZBTB20, ZBTB3, ZBTB34, ZBTB4, ZBTB41, ZBTB43, ZBTB5, ZCCHC7, ZDHHC11, ZDHHC11B, ZDHHC9, ZFHX3, ZFP36L1, ZFP64, ZFP90, ZFYVE1, ZFYVE19, ZFYVE28, ZKSCAN8, ZMYM3, ZNF12,
ZNF143, ZNF217, ZNF25, ZNF266, ZNF274, ZNF341, ZNF426, ZNF438, ZNF462, ZNF467, ZNF516, ZNF557, ZNF558, ZNF561, ZNF562, ZNF585A, ZNF585B, ZNF652, ZNF692, ZNF704, ZNF711, ZNF791, ZNF821, ZNF827, ZSCAN20,
ZSCAN30, ZXDA, ZXDB
